Korean hemorrhagic fever
Homo sapiens, Rat Genome Database disease ontology annotations

A hemorrhagic fever with renal syndrome that results in infection located in kidney, has material basis in Hantaan virus, which is transmitted by the eurasian field mouse, Apodemus agrarius, or has material basis in Seoul virus, which is transmitted by norwegian rat, Rattus norvegicus. The infection has symptom headache, has symptom back pain, has symptom abdominal pain, has symptom fever, has symptom chills, has symptom nausea, has symptom blurred vision, has symptom flushing of the face, has symptom redness of the eyes, has symptom rash, has symptom low blood pressure, has symptom acute shock, has symptom vascular leakage, and has symptom acute kidney failure, which can cause severe fluid overload.

Identifier: DOID:0050200
Parent terms: is a Hantavirus hemorrhagic fever with renal syndrome
Evidence codes: ISO sequence orthology

Genes annotated directly (2):
- FOXP3 (forkhead box P3): ISO PMID:17878294
- IL2RA (interleukin 2 receptor subunit alpha): treatment, ISO PMID:17878294
